GO term: farnesal dehydrogenase (NAD+) activity
Species: Xenopus laevis
Database: Gene Ontology annotations
Description: Catalysis of the reaction: (2E,6E)-farnesal + NAD+ + H2O = (2E,6E)-farnesoate + NADH + 2 H+.
Identifier: GO:0120553
Parent terms: is a aldehyde dehydrogenase (NAD+) activity
Aspect: molecular function
Evidence codes: IEA electronic annotation

Genes annotated directly (2):
- aldh3a2.L (aldehyde dehydrogenase 3 family member A2 L homeolog): enables, IEA
- aldh3a2.S (aldehyde dehydrogenase 3 family member A2 S homeolog): enables, IEA
